# ZKSCAN5 (zinc finger with KRAB and SCAN domains 5)

Organism: Homo sapiens
Source: ChEA3 tissue library, liver
Content: genes co-expressed with the factor in samples of this tissue

Co-expressed genes (300):
CAND1 ZSCAN25 ZBED8L AREL1 HEATR1 HEATR6 CTD-3138B18.4 RP1-179N16.3 DDB1 POLR2B CHD8 CNOT1 NUP205 PRR14L CLTC TRIP12 ATP7A RPS8 QRICH1 UBE4B TPR LARS1 POMK ZFYVE26 SLC7A6OS
XPOT GSTCD RANBP2 ASCC3 BTBD7 GTF3C1 NUP133 ZKSCAN4 HSPA8 NUP93 ZSCAN12 MAP3K4 ZMYM2 MED23 SF3B3 FAM185BP CCDC43 RPL4 UTP20 RALGAPB KDM3B AP3B1 SAMD15 SMCR8 FAR1
SUPT16H HERC2 ZC3HAV1 BCLAF1 ZNF730 IARS1 ZNF398 RBM12 TOPBP1 RPSA EPRS1 POLR1A ZNF607 PMS2P3 SCAF8 ZNF518B SMARCAD1 DBF4 EXTL3 SMARCA5 ANKRD27 ANAPC1 FANCE AP4E1 COPB1
IMPDH2 SETX HOMER1 ZNF551 TRIM67 DHX15 MSANTD4 USP22 TCP1 CCT6A PPP4R1 USP24 RPL13A SLC39A10 PIKFYVE IFT56 DHX8 KPNB1 EIF4G2 SBNO1 ZSCAN29 GTF3C3 IGF2BP3 TEX10 XPR1
ECPAS PRPF40A PCYT1A LIG3 NAA15 NSD1 FOXK1 ABCF2 FAF2 MSH6 GLG1 DHX9 RACK1 GDPD1 OSBPL3 TATDN2P2 ZFR RNF41 MATR3 OSBPL8 SLC30A6 UBA2 KPNA4 ZNF286A RBM15B
TRRAP CPAP TRIM37 CSNK2A2 COPB2 CCNJ RGS9BP DCP2 TGFBRAP1 IGF2BP1 NCKAP1 CCNT1 GAPVD1 KDM5B PPP4R1L BCAT1 TNPO3 AGTPBP1 NR2C2 XPO4 UBN1 ADNP2 VPS50 AGFG1 RC3H2
RBM28 NUP43 RYK DCTN5 NRF1 KDM1A CHD4 UBR5 SRPK1 ZXDA PSMD1 RPL17 CHST10 RBM15 POLR3A NEMP1 SOCS7 RAB3GAP1 NRBF2P5 SF3B1 TASOR2 PGBD1 DDX52 RPL6P27 EPG5
MTNAP1 YARS2 ADD1 PLEKHA8 VPS35 FUBP1 SPART PDCD6IPP1 G3BP1 RPL7A XPO5 CPSF6 APC COG5 MFN1 FOCAD AP2B1 NF2 EXOC4 EXOC1 HSP90AB1 CPSF2 BFAR GOLGA3 HNRNPC
ZNF17 TRPC1 NSMAF ATXN7L3 MAP3K7 ZSCAN20 CNOT6 XPO1 SND1 URB2 ETF1 NFYA GNPDA1 LIN28B BRCA2 PLAG1 IGF2BP2 RPS6KC1 CCDC136 MARS1 RP3-472M2.2 DIAPH3 NAP1L4P1 YME1L1 TTF2
ZBTB40 PDS5A RPL7AP10 ZGRF1 RPS3A RIF1 BORA DNAJC13 TDG GALNT10 EXOC8 SF3A3 LEMD3 ZBED4 SF3B2 GTF3C4 ZIK1 NAA25 AMMECR1 TOP2B AHCTF1 ZNF614 BAZ1B AKAP10 KLHL2P1
KLHL7 ANKIB1 ZNF416 USP34 CCDC93 RIMS3 CNOT6LP1 PTBP3 MEX3C CKAP5 HDLBP WDCP SLC25A36 ZNF146 RNF216 HSPA13 ATP2B1 G3BP2 ZNF530 CAMSAP1 EIF3A PMS2P9 MSH2 TTC3 WDHD1
NSD2 CENPI TP53BP1 YEATS2 AQR MGA RPL9P28 PLK4 ZUP1 NUDT4B NUDT4P2 COPG2 MIB1 EEF1A1P19 SLC36A1 IREB2 MMS19 RPS3 CCDC6 KLC1 EIF4A1 HMGXB3 ZNF207 UBQLN4P1 ANAPC7
